Organism: Homo sapiens
Source: Harmonizome dataset DepMap CRISPR Gene Dependency
Set type: cell line
Association: gene-cell line associations by sensitivity of cell line to gene knockdown
Measurement: relative cell proliferation

Genes (659):
NTM, TAS2R7, RAB39A, PRR23B, COL6A3, EPHX3, PCSK7, CLEC1A, HAAO, MAGEA12, WDR17, FBP1, SEMA4B, APPL2, HOXA5, ABITRAM, CASP1, CYB561D2, ZFP90, SPINK8, CGB7, SLC12A3, MYO1F, HRAS, NEK6,
PIP4P1, POTED, CCR10, B3GALT1, TNNT3, TTLL2, RHAG, GBP4, SDC4, EPOR, TDRD3, SEMG2, EYA3, DEPDC1B, FAM81B, UNC5D, CCER2, REG3A, SPRED3, RSPH1, DOCK11, PKLR, SRPX2, TRIM21, TP73,
PIANP, WDR88, ROBO3, FIGLA, TACSTD2, BARHL1, PZP, A2M, ITGA9, FAM43B, SHKBP1, TRPV3, GNG3, OR6C2, CLRN1, PPARA, FBXO46, UBE3C, CATSPER3, CYBRD1, SYNPR, PAQR5, BNC1, CDKN1C, BICDL1,
KBTBD6, EPS8L2, SCN8A, TRAF3IP2, HSD11B1, SLC1A4, ZNF491, SELENOW, EFCAB13, FPR3, MFNG, ANKRD37, SLC4A3, VSX1, OR51T1, DHRS7, LANCL3, TIMP2, POM121L2, TRIM47, ZFP37, ELFN1, HTRA1, PCDHA12, C9,
PDHA2, CLIC3, VASN, RDH10, CAMSAP2, MYO15A, KCNN4, SNRPN, SPATA19, KLHL35, PLAUR, CLDN18, JAKMIP2, IL34, KRT7, IFFO1, ZNF469, ABRA, XTBD1, CAPN5, STAT4, KRT34, SH3GL3, CLEC3B, PYROXD2,
CCDC74A, CYTH4, SERPINA12, METTL21C, EXOC6B, F2R, AADAC, PIH1D1, RAET1G, MARK3, RBP4, IL11, ARMH3, CARD11, TNNC1, ZNF235, FZD9, CGGBP1, CD7, CDHR5, KIF6, AQP5, LGALS14, ZNF451, DSPP,
MVB12B, ACP2, PRPF40B, GLIPR2, CCKBR, FFAR2, DMWD, MOK, NCKIPSD, FAM171B, GPR87, SCRN3, CD302, LPCAT1, PLA2G2D, ATOSA, AGPAT2, MT3, IKZF4, PCDH19, FNIP2, ANKRD31, HOATZ, OR4D5, CDCA7,
SLC16A13, CAPSL, TAMALIN, ANGPT2, KALRN, GNA13, RETN, SULT2B1, GLT8D2, LIMK2, MASP2, ACTR3B, NHSL1, MYO1E, ACSF2, LAMB2, UGT1A4, ACTR3C, TMEM240, UBN1, HOXA11, ADRA1D, CHRDL2, MAP6D1, PRKCE,
MBLAC1, IL12RB2, LRRC17, SELENOK, EPHA8, TRIM22, MUC15, CDH2, KIFAP3, MYBPC3, SIK1, ARHGEF12, HNRNPA0, LAMC2, GDF2, SCAF11, SECISBP2L, LRRC8D, DUSP8, MDH1B, VPS13A, HEATR5B, ZC2HC1C, NSUN2, SLC25A48,
SULT1C2, CLMP, P2RX3, ADGRV1, MTMR3, SERGEF, CAPN3, CASP10, DGCR2, H4C6, OLFM3, LHX9, EMX1, CACNB2, SREBF2, MAFK, GNAT1, MAMDC4, TTLL1, SLC2A2, PHETA2, HES5, CEMIP, CD82, GPSM1,
LGALS7B, GJB3, KLHDC9, NOX4, TMED5, STAB1, HPX, VPS37D, GRXCR2, TMEM170A, OR1I1, SLMAP, SHE, PIGN, SMTNL2, CREBL2, ATXN2, GAB4, DOLPP1, PATJ, SEPTIN5, STK4, OR2C1, SIRPB2, PAEP,
ZDHHC19, ARL4D, SPEF2, DEFB125, HSD17B1, USP6NL, TBC1D8B, SLC2A12, DUSP1, CD47, RNF41, SKOR1, RAP1GAP2, IGF2BP2, ESRP2, HOXD1, APIP, PCED1B, LZTS1, TPD52, NAIF1, GPR137C, TNS2, LYPD6B, CA11,
CCDC178, ODF1, RGS13, UQCC4, SERPINA3, DCP1B, SMUG1, HBZ, ADGRF5, CFHR3, LRRC38, BMP10, RAD21L1, JPH1, ATP6V1G2, NUTM2F, LMBR1L, NIF3L1, FAS, CCDC17, DMBX1, GGCX, SPINK5, TUT4, DPYD,
TTC22, RIN3, LRRC31, ERBB4, CAV2, RIC8A, GRIN3B, NPR2, RAB22A, ISYNA1, RAB12, SARDH, CCNT1, FBN3, LARGE1, UPK3A, CREBBP, EFCAB5, EDC3, ISLR2, PCSK9, EFCAB9, MYL1, NTN4, IP6K2,
IFT25, STXBP2, ITGB3, HLA-F, CDX1, APLNR, SLC71A2, IZUMO1, HOXC10, CHPT1, KLC4, C1orf53, SPNS1, AZU1, GRXCR1, BSX, ZNF230, MYL7, ARHGEF33, MAN2A2, WDR4, RXRA, GPX1, SULF2, FABP12,
SHCBP1L, FGFBP3, AQP10, STK39, ATG101, STK40, TMEM151B, CFB, CILP, OR6C6, DUOX2, ELF4, DPPA2, NAALADL1, NACC2, HOXB6, OR13H1, SLC13A5, SLC6A9, EPB41L4A, FBXO2, ATP2A3, MIMS2, GCSAML, TSPAN4,
NCOA5, ADCYAP1R1, OAZ2, CCDC78, FOXN4, EDEM2, ZKSCAN3, GNLY, DLX3, GM2A, ZNF524, HNF1B, PODXL, RABL2A, QRFPR, ZMYND10, LRRC42, SLC12A2, FBXL6, PCGF6, IL32, NRP2, SPSB4, OLIG2, STAG3,
PPL, C2orf68, SDR9C7, HOXB9, IRX3, H2AC25, PHKA2, ANKRD35, PKNOX1, OR10AD1, SLC6A6, ETNK2, CALCOCO1, SPEM1, OR1N1, SIGLEC6, TC2N, CYP11A1, LGI1, BRPF1, DPF1, TANGO2, BGLAP, RASSF4, TMEM38A,
CIMAP1C, TMEM101, CEACAM6, ADAMTS6, PRR5L, SMOC2, SYN3, USP54, IRF3, ERICH4, TLE4, FOXO4, ADGRG2, REPS1, SERPIND1, ATG9A, WFIKKN2, ITGA10, MRAP, TATDN1, CLK4, ELOVL1, HNRNPD, KBTBD3, CDC25B,
DENND2B, SLC10A5, CCL28, OVOL1, ERCC6L2, TRPC1, TENT4B, ELOA2, CMTM3, FMC1, KDM4A, KLHL13, NAF1, H3C10, FIMP1, ELMO2, HOXD11, GAS7, SPINK7, TSPAN3, TAS2R10, ADGRE2, PGBDF, VASH1, ZNF442,
CERCAM, ANKRD52, GLIPR1L1, CBLL2, DMRTB1, UTP14C, DIPK2B, PRKAR1A, VPREB3, B4GALT3, SEMG1, TRIM17, LTB4R, ARHGEF28, FKBP11, ZNF354B, POU6F2, SLC35F5, SDHAF1, EXOC4, LDOC1, HDAC1, KCTD19, FAM81A, TCEANC,
RECQL, RILP, ARMC6, HMGXB4, C11orf87, FAM178B, SGSM3, OPTC, TBC1D24, RAF1, ACP7, GASK1A, UNC79, P2RY14, THUMPD1, ENDOU, TSPAN15, MYO1D, IL31RA, NXNL2, WFDC1, FRMPD1, SAMD11, STEAP2, FLNC,
TDP1, CIMAP2, MFSD1, PDIA5, HOXD4, WWP2, CHST10, AAK1, C10orf62, OOSP2, RNF220, ZNF384, KCNJ9, C19orf44, OS9, SREBF1, DOCK7, CFAP263, DCDC2B, SLC8A2, TNRC6A, AIF1L, CLCC1, IDO1, GPX2,
CALHM3, MCCD1, NOXRED1, DEDD2, KRT76, CTNNA2, SCTR, TSFM, NANOS2, CD63, LUZP2, RHOG, C12orf56, GABBR1, SLC35E3, CD93, KLHL40, NISCH, ENPP7, TMPRSS5, TRIO, SELENOV, TAT, MOG, DDB2,
FGF11, PPARG, FBXO36, POU6F1, MEX3A, LCE4A, TNS3, TBC1D10C, RAC2, IGFLR1, SLITRK6, TUBA1A, ZNF782, FAM78B, REEP2, FBXL17, C7orf57, KIF19, P4HTM, OR2A14, CFAP70, NR2E1, ANKRD2, SRRM2, NLRP4,
VCL, TADA1, PI4KB, GIMAP7, HSPA6, LARP1, DET1, PROC, OR5V1, SH2D7, SLC7A3, ATXN7L3, PKN2, CUEDC2, TUSC2, CNPY1, MXRA8, BCAR1, UNC13B, AKAP8L, THAP8, PAX6, DYNLT5, CDK19, ABHD13,
BICD2, DUSP7, ACSL3, BMPR1B, ADAM22, SLC17A9, MYPOP, SBK2, ECH1

Set: T24
Link: https://depmap.org/portal/cell_line/ACH-000018
